Organism: Homo sapiens
Source: Enrichr library Rummagene transcription factors
Set type: gene sets mined from supplementary tables of open-access papers
Resource: https://rummagene.com/

Genes (30):
IRF7, IRF8, IRF9, JDP2, JUN, JUNB, MAP3K1, NFKB1, NFKB2, RARA, RARB, RARG, REL, RELA, RELB, RNF139, RXRA, RXRB, RXRG, SARM1, SCPEP1, SMAD3, SMAD7, SOCS1, SOCS2,
SOCS3, SOCS4, SOCS5, SOCS6, SOCS7

Set: PMC4391941-ppat.1004737.s012.pdf-1-IRF6 IRF6
Study: PMC4391941
